# benign

Organism: Homo sapiens
Source: Harmonizome dataset GeneRIF Biological Term Annotations
Set type: biological term
Association: gene-biological term associations from literature-supported statements describing functions of genes
Measurement: association by literature curation

For neoplasms, a non-infiltrating and non-metastasizing neoplastic process that is characterized by the absence of morphologic features associated with malignancy (e.g., severe atypia, nuclear pleomorphism, tumor cell necrosis, and abnormal mitoses). For other conditions, a process that is mild in nature and not dangerous to health. (Experimental Factor Ontology, EFO_0002751)

Genes (580):
A2M, ABCB11, ABCB5, ACE, ACHE, ACKR1, ACTA2, ADAMTS13, ADIPOQ, ADRA1A, ADRB2, AGRN, AGTR1, AIM2, AKR7A2, AKT1, AKT2, ALB, ALDH1A1, AMACR, ANGPTL4, ANO7, ANXA1, ANXA2, AP1M2,
APC, APOE, APP, AR, ATF2, ATG5, ATP1A2, ATP2C1, ATP5IF1, BAG6, BAX, BCHE, BCL2, BIRC5, BIRC7, BMP2, BMP3, BMP4, BMP5, BPIFA1, BRAF, BRCA1, BUB1B, C3, CA4,
CA9, CACNA1A, CALB2, CAMTA1, CAPN3, CASP3, CASR, CAV1, CCL18, CCL2, CCN1, CCN3, CCNA2, CCNB1, CCNB2, CCND1, CCR5, CD22, CD24, CD34, CD3D, CD70, CDC7, CDC73, CDH1,
CDK2AP1, CDK4, CDKN1A, CDKN1B, CDKN2A, CEACAM1, CEACAM5, CFTR, CHD7, CHEK1, CHGA, CHI3L1, CHIT1, CHRM3, CLDN1, CLDN4, CLIC4, CLU, COL17A1, COL18A1, COL4A3, COL4A4, COL4A5, CPD, CRHR1,
CRHR2, CRISP3, CRP, CRTC1, CSMD3, CSPG4, CST3, CSTB, CTCF, CTCFL, CTNNA1, CTNNB1, CTNNBIP1, CTSB, CTSL, CUBN, CUL1, CX3CL1, CXCL1, CXCL12, CXCL16, CXCL5, CXCL8, CXCR4, CXCR6,
CYBB, CYLD, CYP17A1, CYP19A1, CYP1A1, CYP1A2, CYP1B1, CYP24A1, CYP27B1, CYP3A4, CYP4V2, DACH1, DARS2, DCN, DEFB1, DIABLO, DIO1, DKK3, DLC1, DPP4, DPYD, DVL3, E2F3, EDN1, EEF1A1,
EEF1A2, EGF, EGFL6, EGFR, EGR1, EIF4E, EIF4G1, EIF6, EPAS1, ERBB2, ERCC4, ERG, ESR1, ESR2, ESRP1, ETFDH, EZH2, EZR, F2R, FABP2, FABP4, FABP5, FABP7, FAS, FBXW7,
FGF17, FGF2, FGF7, FGFR2, FGFR3, FGFR4, FH, FHIT, FLCN, FLT1, FLT4, FN1, FOLR1, FOXN1, FOXP3, FSCN1, FSHR, FST, FTL, FUS, GATA4, GDF15, GHRL, GLI1, GLI3,
GLP1R, GNA11, GNAQ, GNAS, GNRHR, GPC3, GPT, GPX1, GSTM1, GSTT1, H19, HAVCR2, HBA1, HDAC1, HDAC2, HEPACAM, HERPUD1, HGF, HIF1A, HK2, HLA-A, HLA-DRB1, HLA-DRB5, HLA-G, HMGA2,
HMOX1, HP, HPGD, HPSE2, HRAS, HSPA5, HTRA1, HTRA2, ID1, IGF1, IGF1R, IGF2, IGF2BP3, IGFBP2, IGFBP3, IL10, IL13, IL15, IL17A, IL18, IL1A, IL1B, IL1R2, IL1RN, IL6,
IL6R, IMPG1, INSR, IRS1, IRS2, ITGA2, ITGA6, ITGAL, ITGAX, JAK2, JAZF1, KCNE1, KCNH2, KCNJ8, KCNQ1, KCNQ2, KCNQ3, KDM1A, KDM4A, KDR, KIT, KLF6, KLK10, KLK11, KLK15,
KLK2, KLK3, KLK6, KLK7, KRAS, KRT17, KRT19, KRT20, KRT5, KRT72, KRT8, L1CAM, LAMP2, LCN2, LEP, LEPR, LGALS1, LGALS3, LGALS3BP, LGALS9, LGI4, LHCGR, LOC645468, LOX, LRAT,
LTA, LTBP1, MAL, MAL2, MAML2, MAP1LC3C, MCM2, MDM2, MED12, MEFV, MET, MIA, MICA, MIR130B, MIR145, MIR146A, MIR146B, MIR155, MIR181B1, MIR182, MIR197, MIR198, MIR21, MIR221, MIR222,
MIR27A, MIR31, MIR328, MIR335, MIR34A, MIR483, MIR503, MKI67, MLH1, MME, MMP1, MMP2, MMP21, MMP26, MMP7, MMP9, MSH2, MSLN, MSX2, MT-CO2, MT-ND6, MT1A, MT2A, MT3, MTA1,
MTDH, MUC1, MUC16, MUC2, MUC4, MUTYH, MYB, MYBPC3, MYH9, NAB2, NAIP, NANOG, NDC80, NDUFS1, NECTIN4, NEWENTRY, NF2, NFIB, NFKB1, NGFR, NHLRC1, NKX2-1, NKX3-1, NOS2, NOTCH1,
NOTCH3, NPPB, NPSA, NPTX2, NR0B1, NR5A1, OGA, OGG1, OXTR, PAX2, PAX8, PCA3, PCLAF, PCNA, PDCD1, PDCD4, PDE5A, PDE9A, PDGFRA, PEBP1, PEPD, PFN1, PIK3CA, PIM1, PINK1,
PKM, PLA2G2A, PLA2G5, PLAG1, PLAU, PLAUR, PLK1, PMEL, PMM2, PMS2, POU5F1, PPP2R5A, PRAME, PRDX2, PREP, PRKCG, PRKCZ, PRKDC, PRKG1, PRKG2, PRMT5, PROM1, PROM2, PRPF8, PRRT2,
PRSS1, PRSS8, PSCA, PTCH1, PTEN, PTGER2, PTGER4, PTGS2, PTH, PTK2, PTP4A1, PTP4A2, PTP4A3, PTTG1, RAP1GAP, RAPSN, RARB, RARG, RASSF1, RB1, RELA, RET, RHO, RPS6KA6, RRM2B,
RUNX2, S100A1, S100A4, S100A8, S100A9, S100B, S100P, SAA1, SATB2, SCG2, SCGB3A1, SCN1A, SCN1B, SCN2A, SDC1, SDC2, SDHB, SEPTIN9, SERPINA1, SERPINB5, SERPINE1, SFRP2, SGTA, SHBG, SHH,
SHOX2, SIM1, SIM2, SKIL, SLC29A1, SLC2A1, SLC2A3, SLC30A4, SLC5A5, SLCO1B1, SLCO1B3, SMARCA4, SMN2, SMTN, SNCA, SNCG, SOD1, SOX10, SOX17, SOX9, SP7, SPARC, SPAST, SPINK1, SPINT2,
SPP1, SPRED1, SPRR2A, SRC, SRD5A1, SRD5A2, SSB, SSTR3, SSTR4, SSTR5, STAT3, STAT6, STC1, STIM1, STMN1, STX1A, SUZ12, TBXT, TERC, TERT, TFRC, TG, TGFA, TGFB1, TGFB2,
TGFBI, TGFBR1, TGFBR2, TGM4, THAP1, THBS1, THPO, THY1, TIAM1, TIMP1, TIMP2, TLK1, TLR4, TLR9, TMPRSS2, TNC, TNF, TNFRSF10B, TNFRSF12A, TNFRSF13B, TNFRSF8, TNFSF8, TP53, TP63, TP73,
TPO, TREM1, TRPC6, TSC2, TTR, TWIST1, TYMS, UBC, UBE2C, UCN, UGT1A1, UMPS, VAT1, VCAN, VCL, VDR, VEGFA, VEGFC, VHL, VTCN1, WFDC2, WNT5A, WT1, WWOX, XAF1,
XIAP, XPO1, XRCC1, YAP1, ZBTB7A
